Atrophy (MPATH:127)
Mus musculus, Enrichr library KOMP2 Mouse Phenotypes 2022

Set type: genes associated with a phenotype
Resource: https://www.mousephenotype.org/

Genes (42):
Adgb, Adipor1, Adipor2, Aqp3, Arap1, Arpc1b, Aspg, Cacna1f, Chchd7, Chsy1, Cntd1, Fbxo7, Hdgfl3, Helq, Hmx2, L2hgdh, Lmod3, Lpcat1, Mcidas, Mcph1, Mei4, Mfsd8, Mrnip, Msi2, Nufip1,
Pdcd6ip, Pde6a, Ptp4a2, Rab39b, Sacs, Sdhc, Serpina5, Setd3, Slc29a3, Slc3a1, Smoc1, Sms, Sox2, Trappc2l, Upf3a, Upf3b, Xpo1
